Legionnaires' disease
Xenopus tropicalis, Alliance of Genome Resources disease annotations

A legionellosis that is characterized by severe form of infection producing pneumonia. Symptoms include fever, chills, and cough.

Identifier: DOID:10457
Synonyms: infection by Legionella pneumophilia; legionella; legionella pneumonia; Legionella pneumophila Infection; Legionella pneumophila Infections; legionnaire's disease
Parent terms: is a legionellosis; is a bacterial pneumonia
Evidence codes: IEA electronic annotation

Associated genes (3):
- ada.2 (adenosine deaminase, gene 2): marker via orthology, IEA based on ADA (Hsa)
- ada (adenosine deaminase): marker via orthology, IEA based on ADA (Hsa)
- mbl2 (mannose binding lectin 2): marker via orthology, IEA based on MBL2 (Hsa)
